Organism: Homo sapiens
Source: Human Phenotype Ontology gene annotations

Genes with this phenotype in their diseases (1):
- HAL (histidine ammonia-lyase): histidinemia (OMIM:235800)

Phenotype: Elevated urinary N-tau-ribosylhistidine level
Presence of N tau-ribosylhistidine (His-R) in the urine. His-R is a histidine derivative found in the urine of histidinemic patients.
Identifier: HP:6000621
Synonyms: Elevated urinary N-ribosylhistidine level
Parent terms: is a Increased urine proteinogenic amino acid derivative level
